Organism: Homo sapiens
Source: Harmonizome dataset GO Biological Process Annotations 2015
Set type: biological process

Genes (40):
G6PD, CYB5R1, HSD17B7, FDPS, PRKAA2, HMGCS2, LSS, PMVK, TM7SF2, SQLE, MVK, HMGCR, ERG28, DHCR24, IDI1, DHCR7, HMGCS1, PRKAG2, FDFT1, CYP51A1, CYB5R3, NSDHL, EBP, MVD, MSMO1,
SC5D, CYB5R2, CH25H, CFTR, APOA1, IDI2, NPC1L1, ACAA2, INSIG1, PRKAA1, CNBP, APOA5, INSIG2, GGPS1, LBR

Gene list: sterol biosynthetic process
The chemical reactions and pathways resulting in the formation of sterols, steroids with one or more hydroxyl groups and a hydrocarbon side-chain in the molecule. (Gene Ontology, GO_0016126)
Link: http://amigo.geneontology.org/amigo/term/GO:0016126
